ZNF574 (zinc finger protein 574)
Homo sapiens, ChEA3 tissue library, circulatory

Content: genes co-expressed with the factor in samples of this tissue

Co-expressed genes (300):
INTS5, IRF2BP1, ZNF205, HGS, PWWP2B, CBARP, ZNF653, RHBDD3, ZNF628, INPP5E, AP5Z1, RNF31, PPP1R37, ZNF282, XAB2, ASB6, TPRN, NDOR1, WDR24, ESS2, ZNF837, DEDD2, POLRMT, LRSAM1, FBXL14,
ZNF598, ZNF696, ZNF768, DAGLA, KLHL26, ARMC5, CTDP1, ZNF316, BORCS6, ZNHIT2, DHX34, SCRIB, SLC9A5, SPHK2, PIAS4, CCDC85B, TOR4A, LRRC14, ZNF512B, CACTIN, RGS19, ZNF319, SNAPC4, ATPAF2, ZNF524,
TBKBP1, TMEM115, ARHGAP39, ZBTB45, FAAP100, MED16, SIRT6, PGAP6, FRS3, PEX14, ORAI1, GET4, LTB4R2, SCO2, SELENOO, STRN4, ZNF213, SRC, C1orf35, HSF1, BORCS8-MEF2B, CAPN15, SPINDOC, MICALL1, ZNF775,
SGTA, MAP3K10, BAHD1, ZDHHC1, TOP3B, CLDN15, NEURL4, MON1A, DUSP8P5, ALKBH4, HDAC10, GMEB2, TOLLIP, E4F1, EPHA2, PPP6R1, TRMT1, KCTD13, METTL25B, CPTP, DGKZ, PEX10, VPS9D1, FBXW9, TBL3,
MED15, FZR1, CLCN7, CCDC137, VPS37D, ZC3H3, MAP1S, ZBTB42, SOX15, CHKB-CPT1B, PLEKHM2, CPSF1, ZNF777, EHD1, GFER, DNAJB12, TUT1, ATG4B, FAM53A, TEPSIN, DCAF15, RPAP1, ST6GALNAC4, RBCK1, TMEM161A,
TICAM1, CHRNA10, ST3GAL3, IQCE, COMMD5, TMEM102, ARMC7, UBTD1, CEP170B, RP4-583P15.15, GALE, MED26, TSSC4, SCAF1, EMC6, CEL, GPS1, C11orf91, ELMO3, INTS1, SHARPIN, ZSWIM9, PCNX3, ABHD16B, INF2,
FBXL19, SLC35E4, TTLL11, SLC26A11, HYAL3, CARD9, ZDHHC8, MIER2, ANAPC2, TMEM11, RABGGTA, ADAT3, MEN1, TRIM46, TAB1, ZNF335, KLF16, SLX9, ATG2A, NME3, PNPLA6, CHMP6, PISD, UPF1, RAPGEFL1,
ZGLP1, NFKBIL1, ATP13A1, SLC33A2, B3GALT6, C17orf100, CCDC183, RELA, ZNF865, TBC1D10B, DAPK3, C19orf47, REXO4, MED25, TMEM86B, SLC4A11, TRIP6, ZFP41, REXO1, SH3GL1, FOXO3B, CTXN1, ZNF787, RNF166, SHISA5,
MEPCE, TPGS1, ZGPAT, AP5B1, ARL8A, BBC3, EPOP, RITA1, MAPK7, RPTOR, ZNF446, LPAR2, SUPT5H, MAP7D1, OSGIN1, GTF2F1, SPACDR, RAI1, TUSC2, PPAN-P2RY11, SAMD10, SNORC, MBD1, SLC45A1, ZBTB49,
ABHD8, PRKAR1B, COMT, ZBTB17, EVI5L, MPND, AP3D1, FKRP, SIN3B, TMEM259, BCAR1, TMEM79, CCDC71, RNF123, SCAMP4, UBE2J2, PDLIM4, RFX1, DNAAF5, DNASE1L2, TSSK5P, LIN37, TRABD, ZNF707, CACNA2D4,
CERS1, KRTAP5-2, TPRA1, USP20, VPS37C, RAB5C, FARSA, MRPL38, GORASP1, NAPA, FBF1, CLPP, PRICKLE3, CCDC154, CDC37, ZBTB48, AOC2, RPUSD1, BCAN, HES7, ASMTL, SLC66A1, PHRF1, PAOX, KPTN,
SPPL2B, GRINA, PANK4, ZNF687, CSNK1D, NADK, HSD17B1, GAS2L1, BRPF1, CMTM1, ZNF784, RFNG, FAM171A2, EDC4, URAHP, GDF1, PHOSPHO1, TSC2, KIAA2013, RBM42, GRN, LLGL1, ALOX12, HPCAL1, ZNF579
